# spermidine synthase activity

Organism: Macaca mulatta
Source: Gene Ontology annotations
Aspect: molecular function
Evidence codes: IBA biological aspect of ancestor; IEA electronic annotation

Catalysis of the reaction: S-adenosylmethioninamine + putrescine = 5'-methylthioadenosine + spermidine.

Genes annotated directly (2):
- SRM (spermidine synthase): enables, IEA; IBA
- A0A1D5QW44: enables, IBA

Identifier: GO:0004766
Parent terms: is a transferase activity, transferring alkyl or aryl (other than methyl) groups
